Organism: Caenorhabditis elegans
Source: WormBase phenotype annotations
Further genes annotated only to more specific terms: 359

Genes whose perturbation gives this phenotype (11):
- twk-40 (Potassium channel domain-containing protein): (allele) WBPaper00064001
- exoc-8 (Exocyst component Exo84 C-terminal domain-containing protein;PH domain-containing protein): (allele) WBPaper00040841
- ocrl-1 (Rho-GAP domain-containing protein): (allele) WBPaper00035489
- calu-1 (EF-hand domain-containing protein;Reticulocalbin-3): (allele) WBPaper00035135
- Y105E8B.17: (allele) WBPaper00040841
- bec-1 (Beclin homolog): (allele) WBPaper00056793
- rsbp-1 (Abi_C domain-containing protein): (allele) WBPaper00035489
- unc-49 (Gamma-aminobutyric acid receptor subunit beta;Neur_chan_memb domain-containing protein;Neurotransmitter-gated ion-channel ligand-binding domain-containing protein;Neurotransmitter-gated ion-channel transmembrane domain-containing protein;uncharacterized protein): (allele) WBPaper00038249
- T19E7.24 (ncRNA): (allele) WBPaper00056793
- abts-1 (Anion exchange protein): (allele) WBPaper00038249
- eat-16 (RGS domain-containing protein;Regulator of G-protein signaling 7): (allele) WBPaper00035489

Phenotype: body bend variant
Any variation in the maximum ventral and dorsal flex of the animal compared to control animals.
Identifier: WBPhenotype:0001703
Parent terms: is a sinusoidal movement variant
Child terms with annotated genes: exaggerated body bends (18); reduced body bend (3); bent posture variant (9); amplitude of sinusoidal movement variant (309); frequency of body bend variant (309)
